Organism: Xenopus laevis
Source: Alliance of Genome Resources disease annotations
Evidence codes: IEA electronic annotation

Associated genes (2):
- tgfb2.L (transforming growth factor beta 2 L homeolog): implicated via orthology, IEA based on TGFB2 (Hsa)
- tgfb2.S (transforming growth factor beta 2 S homeolog): implicated via orthology, IEA based on TGFB2 (Hsa)

Disease: pancreatic adenosquamous carcinoma
A pancreatic ductal carcinoma that derives from squamous cells and gland-like cells.
Identifier: DOID:5637
Synonyms: adenosquamous carcinoma of pancreas; adenosquamous carcinoma of the pancreas
Parent terms: is a pancreatic ductal adenocarcinoma; is a adenosquamous carcinoma
